diadenosine hexaphosphate catabolic process
Candida albicans SC5314, Gene Ontology annotations

The chemical reactions and pathways resulting in the breakdown of diadenosine hexaphosphate.

Identifier: GO:1901909
Synonyms: diadenosine hexaphosphate catabolism; diadenosyl hexaphosphate breakdown; diadenosyl hexaphosphate catabolic process; diadenosyl hexaphosphate catabolism; diadenosyl hexaphosphate degradation
Parent terms: is a diadenosine polyphosphate catabolic process
Aspect: biological process
Evidence codes: IBA biological aspect of ancestor; IEA electronic annotation

Genes annotated directly (1):
- CAALFM_C502220CA (polyphosphatase): acts upstream of or within, IEA | involved in, IBA
